# GSC (goosecoid homeobox)

Organism: Homo sapiens
Source: ChEA3 tissue library, muscle
Content: genes co-expressed with the factor in samples of this tissue

Co-expressed genes (300):
RP11-382N13.3 TNFSF9 AP001258.5 RP11-434D2.9 TRBV30 CALR3 HBZP1 RNF126P1 SLC2A7 CXCL17 YPEL5P3 SETP7 ABHD17AP4 RP11-339F13.2 GSTA7P AC015922.5 SDR42E2 HNRNPA1P12 XXBAC-B33L19.15 CHCHD3P3 CH17-39B16.2 RLN2 UGT1A9 RP11-613M5.1 PKD2L1
KRT28 RP11-435I10.5 RP11-638L3.4 RPS3AP33 AC092066.6 AC255093.1 ALDOB HMGB3P2 MIA-RAB4B RP11-795H16.2 IFITM5 RP11-446E24.4 CFAP210 CGA MEP1B RP11-644F5.15 RP11-400G3.5 HNRNPCL4 SOX1 RBM43P1 HNRNPA3P11 TM4SF4 SUMO1P4 CTD-2006C1.10 C7orf33
RP11-108O10.8 DDX11L16 CREB3L3 RP11-727F15.14 RP11-290H9.2 RP11-540D14.8 UGT1A10 U91328.2 RFPL4AP6 ASPDH CSH1 EEF1E1-BLOC1S5 SLFN14 PGC RP11-453E17.4 ZNF324B FCGR2A CTD-2561J22.3 RP11-54F2.1 FASLG CT55 GRK1 HAUS6P3 HMGB3P22 ANKRD66
WDR38 ELL2P1 AC091492.2 RPL7P46 RP11-305B6.1 CH17-270A2.2 RP5-994D16.12 ENPP7 TRAT1 RP11-564P9.1 NAPSA DLX6 RP11-167N4.4 SP5 SETP5 HNRNPA1P15 SPAG6 POU2F3 PRG2 ANGPTL8 CTD-2207L17.1 CTD-2158P22.1 AC004386.4 FKBP6 ZGPAT
RP11-578F21.2 ANGPTL5 RAP2CP1 LIN37 EMX2 C20orf202 FSCN1P1 CTD-2006C1.13 GBA3 RP11-468E2.6 RP11-54D18.2 CD70 TULP1 MMP13 CLDND2 ING1 KRT17P1 CPA5 CRH TOP3BP1 PDE6G GPR21 MS4A5 C10orf62 CROCC2
DMP1 KCNA6 FKBP9P1 WNT7A APOF FOXB1 PSG3 SLC6A19 SOWAHA HOXD4 MINDY4 THBS4 BTNL3 ZBED8 UST ADAMTS7P1 SUCLG2P2 DPEP1 KCNMB2 ACSL5 AC004980.7 GNG3 CTD-2647E9.1 SPATA31F1 C2orf42
IGFBP1 CDO1 RPL37AP1 AC104389.1 LRP2BP FGF4 PHOSPHO1 CCDC28A-AS1 H2BC7 CTD-3105H18.16 NF1P10 LRRC37A6P KISS1 FAM110B ACP5 SEPTIN7P9 RIBC2 HPGDS PRRX1 H4C15 SULT1C4 SCUBE2 HES1 ABCG2 FLT3
RP11-628J14.1 FAM221B RPL23AP37 C9orf43 VSIG8 AHSP RPS2P45 RP11-170M17.2 DKC1 CDHR2 ZNF575 CCAR1 AC003002.6 RP11-96O20.4 HES7 LRRC37A9P CTSE MRPL37P1 WRAP53 C12orf57 CALY GNL3 ABCB5 NPC1L1 ADCY3
ZNF628 NEK8 HOXD8 HEMGN RANBP1 SKAP2 REM2 LNP1 PROCA1 LGMNP1 SPP1 RTL1 HSD17B1P1 S100P RP11-886H22.1 CCNL1 RPL21 UBAP2 CIDEB TSHZ2 RBMX CYP3A4 MFSD8 MEOX2 AC112497.1
H2BC15 RP11-44M6.3 KLLN WBP1 TMEM107 RP11-723O4.6 TMC5 TUBA5P CCN5 EBF1 GABRA5 CYB5D2 OMD SLU7 VILL H2BC6 CALML4 SLC39A4 BOC NSUN3 AGTR2 MCEMP1 COG8 RP11-701H24.9 AP000322.53
CH507-396I9.3 DBP ZNF132 ZNF263 H2BC18 RUFY1 SLC7A5P1 H3C6 RP11-606M12.1 CTC1 CTD-3092A11.3 PHB1P19 NPM1P14 PRELID3BP2 DAZAP2 CDC5L CILP CTD-2554C21.1 NOP58 MYOC LYPD4 NOP53 PSG1 PRPF3 CD69
BLTP3A ORM1 EIF1AX LRRC37A CSKMT PMS2P7 LARGE2 APOB XPNPEP2 SPMIP6 H2BC8 RP11-420K10.1 METTL14 TGFBR3 OLFML1 URAHP TRAF6 TCEAL5 PUS1 USP43 KIRREL2 ATRIP CCDC170 SLC15A1 TMUB2
